# STAT4 (part 2 of 2)

Organism: Homo sapiens
Source: Harmonizome dataset MotifMap Predicted Transcription Factor Targets
Set type: transcription factor
Association: target gene-transcription factor associations predicted using known transcription factor binding site motifs
Measurement: association by computational motif search

signal transducer and activator of transcription 4. The protein encoded by this gene is a member of the STAT family of transcription factors. In response to cytokines and growth factors, STAT family members are phosphorylated by the receptor associated kinases, and then form homo- or heterodimers that translocate to the cell nucleus where they act as transcription activators. This protein is essential for mediating responses to IL12 in lymphocytes, and regulating the differentiation of T helper cells. Mutations in this gene may be associated with systemic lupus erythematosus and rheumatoid arthritis. Alternate splicing results in multiple transcript variants that encode the same protein. [provided by RefSeq, Aug 2011] (NCBI Entrez Gene Database, 6775)

Genes, continued:
MIR1913, MIR193A, MIR193B, MIR197, MIR199A1, MIR205HG, MIR206, MIR208A, MIR211, MIR2110, MIR2113, MIR2116, MIR216A, MIR218-1, MIR221, MIR2278, MIR22HG, MIR23C, MIR302F, MIR31, MIR3119-1, MIR3119-2, MIR3122, MIR3125, MIR3132,
MIR3141, MIR3150A, MIR3151, MIR3152, MIR3162, MIR3165, MIR3167, MIR3190, MIR3192, MIR3193, MIR31HG, MIR32, MIR320A, MIR340, MIR346, MIR34A, MIR3619, MIR3646, MIR3649, MIR3650, MIR3652, MIR3661, MIR3662, MIR3664, MIR3679,
MIR3688-1, MIR3691, MIR3692, MIR3909, MIR3911, MIR3942, MIR3973, MIR3975, MIR3976, MIR3978, MIR424, MIR4251, MIR4254, MIR4268, MIR4275, MIR4280, MIR4294, MIR4299, MIR4303, MIR4315-1, MIR4318, MIR4322, MIR4329, MIR4330, MIR4437,
MIR4440, MIR4442, MIR4451, MIR4475, MIR4486, MIR4505, MIR4510, MIR4524A, MIR4524B, MIR4529, MIR4534, MIR454, MIR4540, MIR455, MIR4633, MIR4660, MIR4671, MIR4675, MIR4677, MIR4684, MIR4693, MIR4698, MIR4715, MIR4720, MIR4721,
MIR4723, MIR4731, MIR4757, MIR4765, MIR4768, MIR4776-1, MIR4776-2, MIR4778, MIR4780, MIR4782, MIR4790, MIR4796, MIR4797, MIR4804, MIR484, MIR488, MIR489, MIR491, MIR504, MIR505, MIR514A2, MIR5188, MIR548AC, MIR548AP, MIR548AS,
MIR548F2, MIR548H2, MIR548M, MIR548Q, MIR548Y, MIR558, MIR5584, MIR5586, MIR569, MIR5696, MIR5698, MIR590, MIR600HG, MIR605, MIR614, MIR618, MIR630, MIR651, MIR658, MIR676, MIR759, MIR761, MIR765, MIR769, MIR802,
MIR873, MIR874, MIR876, MIR885, MIR889, MIR9-1, MIR9-2HG, MIR938, MIR944, MIRLET7A2, MIS12, MITF, MIX23, MKKS, MKLN1, MKNK1, MKNK1-AS1, MKRN1, MLIP, MLLT6, MLPH, MMACHC, MMADHC, MME, MMGT1,
MMP12, MMP13, MMP15, MMP21, MMP24, MMP3, MMRN1, MMS22L, MNAT1, MNX1, MOB4, MOBP, MOGAT1, MOGAT2, MOGS, MON1B, MORC2, MORC2-AS1, MORC3, MORF4L2-AS1, MORN4, MOSPD2, MOSPD3, MOXD1, MPC1,
MPG, MPI, MPP1, MPP3, MPP4, MPPED1, MPZL2, MRGPRF, MRGPRX2, MROH2B, MROH8, MRPL22, MRPL24, MRPL28, MRPL3, MRPL30, MRPL32, MRPL33, MRPL48, MRPL50, MRPL9, MRTFB, MS4A1, MS4A13, MS4A14,
MS4A4E, MS4A7, MSANTD2, MSC, MSH5-SAPCD1, MSI2, MSL1, MSN, MSRA, MST1R, MT-TA, MT1X, MTA3, MTBP, MTFP1, MTFR1, MTFR2, MTHFD2L, MTHFSD, MTIF2, MTMR1, MTMR10, MTMR14, MTMR6, MTMR8,
MTNAP1, MTNR1B, MTO1, MTPAP, MTTP, MUC12, MUC19, MUC20, MUCL1, MUS81, MVB12A, MXD1, MXI1, MXRA5, MYADM, MYBL1, MYBPC1, MYBPC3, MYC, MYCBP2, MYCN, MYCT1, MYF5, MYF6, MYG1,
MYH1, MYH10, MYH11, MYH13, MYH4, MYH7B, MYH9, MYL6, MYLK, MYO15A, MYO18B, MYO19, MYO1E, MYO1G, MYO1H, MYO3B, MYO5A, MYO5C, MYO6, MYO7B, MYO9A, MYO9B, MYOCD, MYOG, MYOT,
MYRF, MYRIP, MYSM1, MYZAP, MZF1, MZT1, NAA15, NAAA, NAALADL2, NAALADL2-AS3, NAB1, NABP2, NACA, NACC2, NAE1, NAF1, NALCN, NALCN-AS1, NAP1L6P, NAPA, NAPG, NARS1, NAT2, NAV1, NAV2,
NAV3, NBEA, NBR1, NCAM1, NCBP3, NCK1, NCK2, NCKAP5, NCOA1, NCOA4, NCOA7, NCOR1, NCSTN, NDC80, NDFIP2, NDN, NDST4, NDUFA8, NDUFA9, NDUFAF6, NDUFB6, NDUFS2, NDUFS5, NDUFV2, NEBL-AS1,
NECAB1, NECAP1, NEDD4L, NEDD8, NEK11, NEK2, NEK4, NEK6, NELFE, NELL1, NELL2, NEMF, NEMP1, NET1, NEURL4, NEUROD1, NEUROD4, NEUROG1, NEUROG2, NEXN, NF2, NFASC, NFATC3, NFATC4, NFIA,
NFIC, NFKBIZ, NFYA, NFYB, NFYC, NGDN, NGF, NHEJ1, NHLH2, NHLRC3, NHS, NHSL1-AS1, NHSL2, NHSL3, NICN1, NID2, NIPAL1, NIPAL2, NKAIN3, NKAP, NKX2-4, NKX2-8, NKX6-3, NLE1, NLGN1,
NLGN3, NLN, NLRC5, NMD3, NMNAT1, NMNAT3, NMT1, NMT2, NMU, NNMT, NOCT, NOD2, NOM1, NOMO1, NOMO2, NOMO3, NOP2, NOPCHAP1, NOS2, NOSTRIN, NOTCH2, NOTCH2NLA, NOTUM, NOXRED1, NPAP1,
NPAS2, NPEPL1, NPEPPS, NPHP4, NPHS2, NPL, NPS, NPTX2, NPY5R, NR1H3, NR1H4, NR2C1, NR2F1-AS1, NR2F2, NR2F2-AS1, NR4A1, NR4A3, NRAP, NRBP1, NRDC, NRG1, NRG3, NRK, NRP1, NRP2,
NRXN3, NSD2, NSD3, NSG2, NSMAF, NSMCE2, NSMCE3, NT5C3B, NT5DC1, NTF4, NTMT2, NTNG1, NTRK3, NTRK3-AS1, NUAK1, NUAK2, NUCB2, NUDCD1, NUDT10, NUDT12, NUDT16L2P, NUDT9, NUP160, NUP188, NUP205,
NUP214, NUP37, NUP58, NUP93, NUP98, NXF1, NXF3, NXF5, NXPE1, NXPH4, NYX, OACYLP, OARD1, OCEL1, OCLN, OCM, OCM2, OCRL, ODAD2, ODAM, ODAPH, ODF2, OGFRL1, OLA1, OLFM3,
OLFML1, OLIG3, OMA1, ONECUT3, OPHN1, OPN5, OPRL1, OPRM1, OR10A2, OR10AG1, OR10D3, OR10G3, OR10G9, OR10K1, OR10Q1, OR10S1, OR10V2P, OR10W1, OR10X1, OR12D2, OR13C5, OR13F1, OR1A1, OR1A2, OR1J1,
OR1N1, OR1N2, OR2A7, OR2AG1, OR2AP1, OR2B6, OR2F1, OR2V2, OR2W5, OR2Y1, OR4C16, OR4M1, OR4P4, OR4X2, OR51B5, OR51B6, OR51D1, OR51E2, OR51F1, OR51I2, OR51Q1, OR51V1, OR52B2, OR52B6, OR52D1,
OR52I1, OR5A1, OR5A2, OR5AK4P, OR5AR1, OR5H2, OR5K1, OR5K3, OR6S1, OR6V1, OR6W1P, OR8B4, OR8D4, OR8J3, OR8K1, OR8K3, OR8S1, ORAI1, ORC3, ORC4, ORM1, ORM2, OSBP2, OSBPL10-AS1, OSBPL1A,
OSBPL9, OSER1, OSGEPL1, OTOA, OTOGL, OTOP3, OTOS, OTUD3, OTUD4, OTUD7B, OVCH2, OVGP1, OXR1, OXSM, OXSR1, P2RX6P, P2RY14, P2RY6, P4HA2, P4HA3, PABIR3, PACS1, PADI2, PAFAH2, PAGE4,
PAIP2, PAK3, PALLD, PALM2AKAP2, PALMD, PAM, PANX3, PAPOLG, PAPSS2, PAQR9, PARG, PARK7, PARL, PARP12, PARP15, PARP6, PARVA, PATJ, PATL1, PAX1, PAX3, PAX5, PAX6, PAX7, PAXBP1,
PBOV1, PC, PCARE, PCBP1, PCBP2, PCCB, PCDH10, PCDH17, PCDH19, PCDH20, PCDHAC2, PCDHB11, PCDHB12, PCDHB9, PCDHGA12, PCDHGA9, PCDHGB1, PCDHGB2, PCDHGB5, PCDHGB8P, PCED1B, PCED1B-AS1, PCM1, PCNP, PCNX2,
PCNX4, PCOLCE-AS1, PCP4L1, PCSK5, PCSK6, PCYOX1L, PCYT1A, PDCD10, PDCD1LG2, PDCD6IP, PDE11A, PDE1A, PDE1B, PDE1C, PDE4A, PDE4B, PDE6C, PDE6H, PDE7B, PDE8A, PDE9A, PDGFA, PDGFB, PDGFRA, PDHA2,
PDK3, PDLIM2, PDLIM3, PDLIM5, PDP2, PDPK1, PDYN, PDZD11, PDZD2, PDZD9, PDZK1, PDZK1IP1, PDZRN4, PEAK1, PEAR1, PEG3, PELI2, PENK, PET100, PEX1, PEX13, PEX5L, PFKFB1, PFKFB2, PFKP,
PGAM1, PGAP1, PGAP2, PGBDF, PGBP, PGF, PGM1, PGM2L1, PGP, PGPEP1L, PHACTR1, PHACTR2, PHACTR3, PHAF1, PHC3, PHEX, PHF10, PHF21B, PHF24, PHF6, PHGR1, PHKG2, PHLDB2, PHOSPHO2, PHOSPHO2-KLHL23,
PHOX2B, PHRF1, PHTF2, PHYHIPL, PI16, PI3, PI4K2A, PI4KA, PIANP, PIAS2, PICALM, PIEZO2, PIGB, PIGR, PIGS, PIGT, PIGY, PIGZ, PIK3AP1, PIK3C2G, PIK3C3, PIK3CG, PIK3R1, PIK3R4, PIKFYVE,
PIM1, PINLYP, PIP5K1B, PISRT1, PITPNB, PITPNC1, PITPNM2, PITRM1, PITX2, PIWIL4, PJA2, PKD1L3, PKD2, PKHD1, PKIB, PKLR, PKN2, PKN3, PKNOX2, PKP1, PKP2, PKP4, PLA2G6, PLA2G7, PLAA,
PLAAT5, PLAGL2, PLB1, PLCB1, PLCB4, PLCD4, PLCE1, PLCL1, PLCXD2, PLCXD3, PLD3, PLD4, PLEKHA5, PLEKHB1, PLEKHD1, PLEKHG1, PLEKHG7, PLEKHH1, PLEKHM1, PLEKHM3, PLEKHS1, PLG, PLOD2, PLP1, PLPP7,
PLPPR1, PLS1, PLS3, PLSCR1, PLSCR3, PLSCR5, PLXNA4, PLXND1, PM20D1, PMEL, PMP22, PMPCB, PMS1, PNKD, PNLDC1, PNN, PNPLA5, PNPLA8, POC1B, POC1B-GALNT4, POF1B, POFUT1, POFUT3, POGLUT1, POLA1,
POLA2, POLD1, POLD3, POLK, POLN, POLR2A, POLR2B, POLR2F, POMGNT1, POR, PORCN, POSTN, POU1F1, POU2AF1, POU2F1, POU2F3, POU3F1, POU4F1, POU6F2, PP2D1, PPA2, PPARA, PPARD, PPDPFL, PPEF2,
PPFIA2, PPFIA3, PPFIA4, PPFIBP1, PPFIBP2, PPIA, PPIB, PPIP5K1, PPM1A, PPM1K, PPOX, PPP1CB, PPP1R11, PPP1R12A, PPP1R12B, PPP1R13B, PPP1R13B-DT, PPP1R14B, PPP1R14D, PPP1R2, PPP1R36, PPP1R3A, PPP1R3B, PPP1R9A, PPP1R9B,
PPP2R2A, PPP2R2D, PPP2R5A, PPP2R5B, PPP2R5C, PPP2R5D, PPP3R1, PPP4R1L, PPP6R2, PRAG1, PRAME, PRDM1, PRDM10, PRDM2, PRDM5, PRDX3, PRDX6, PRELID1, PRELID2, PRG4, PRICKLE2-AS1, PRIM1, PRIM2, PRKAB1, PRKAB2,
PRKACB, PRKAG3, PRKCA, PRKCB, PRKCH, PRKCI, PRKG1, PRKG2, PRKN, PRKRIP1, PRL, PRLR, PRMT7, PRND, PRNP, PROB1, PROKR1, PROSER2-AS1, PROX1, PROX2, PRP4K, PRPF40B, PRPS1, PRPS1L1, PRPSAP2,
PRR16, PRR18, PRR3, PRR5L, PRRC1, PRRX1, PRSS33, PRSS35, PRSS55, PRSS58, PRXL2A, PSEN1, PSEN2, PSMA1, PSMA2, PSMA3, PSMA5, PSMD10, PSME4, PSMG1, PSMG2, PTCD2, PTCD3, PTCH1, PTCH2,
PTCHD1, PTCHD3, PTGES3, PTGES3L, PTGFRN, PTGIR, PTGS1, PTH2R, PTK2B, PTK7, PTP4A1, PTPA, PTPN12, PTPN2, PTPN21, PTPN4, PTPN9, PTPRA, PTPRB, PTPRD, PTPRE, PTPRG, PTPRG-AS1, PTPRK, PTPRM,
PTPRN2, PTPRVP, PTTG1, PTX3, PUM3, PURG, PVR, PVT1, PXK, PXN, PYGL, QRFP, QRICH2, QRSL1, QTMAN, R3HCC1L, R3HDM2, RAB10, RAB11FIP3, RAB1B, RAB23, RAB27A, RAB2B, RAB32, RAB33A,
RAB36, RAB3GAP2, RAB4A, RAB5IF, RAB8B, RAB9B, RABEP1, RABGAP1, RABGAP1L, RABGGTA, RABGGTB, RACGAP1P1, RAD9B, RAET1G, RAF1, RAI14, RALA, RALGAPA1, RALGAPA2, RALGAPB, RALGPS1, RALYL, RANBP10, RANBP2, RANBP3L,
RAP1B, RAP1GAP, RAP1GDS1, RAPGEF5, RARG, RASA1, RASA3, RASGRF2, RASSF4, RASSF5, RASSF6, RASSF8, RASSF8-AS1, RAVER2, RBBP5, RBBP6, RBFOX1, RBFOX3, RBM11, RBM12B-AS1, RBM22, RBM26, RBM28, RBM33, RBM38,
RBM4, RBM45, RBM47, RBM5, RBM7, RBMS1, RBPMS, RCAN1, RCE1, RCL1, RCN1, RCOR3, RCSD1, RCVRN, RD3L, RDX, REC8, REDIC1, REEP1, REG3A, RELA, RELCH, REM2, REPS2, REV3L,
RFC1, RFC2, RFC3, RFPL4B, RFTN2, RFX3, RFX6, RFX8, RGL1, RGP1, RGR, RGS10, RGS12, RGS13, RGS14, RGS2, RGS20, RGS22, RGS3, RHAG, RHBDD1, RHBDF1, RHBDL3, RHNO1, RHOH,
RHOJ, RHOQ, RIC3, RIC8B, RIDA, RIF1, RILPL1, RIMKLB, RIMOC1, RIMS1, RIMS2, RIN1, RIN2, RIN3, RING1, RIOK1, RIOK2, RIOK3, RIOX2, RIPK3, RIPPLY3, RLIG1, RLN1, RMDN2, RMND1,
RMST, RNASE10, RNASE11, RNASE13, RNASE4, RNASE9, RND3, RNF11, RNF111, RNF112, RNF113B, RNF123, RNF125, RNF128, RNF138, RNF148, RNF157-AS1, RNF167, RNF17, RNF2, RNF207, RNF212, RNF213, RNF216-IT1, RNF217,
RNF222, RNF32, RNF34, RNF4, RNF5P1, RNU6-31P, RNU6-67P, RNU6-71P, ROBO1, ROBO2, ROBO3, ROPN1B, RP1, RP2, RP9, RPA2, RPA4, RPAP2, RPE, RPGR, RPGRIP1, RPGRIP1L, RPH3A, RPL10, RPL10A,
RPL13AP17, RPL19, RPL19P12, RPL22, RPL23, RPL34, RPL41, RPL7L1, RPLP0, RPP21, RPRD1B, RPS18, RPS18P9, RPS19, RPS6KA1, RPS6KA2-IT1, RPS7, RRAGC, RRAGD, RRAS, RRH, RRM2, RRP15, RRP7BP, RSAD2,
RSKR, RSL24D1, RSPH9, RSPRY1, RSRC1, RTKN2, RTL9, RTN2, RTN3, RTP4, RTTN, RUBCN, RUBCNL, RUFY1, RUFY2, RUFY3, RUNX1, RUNX2, RUNX3, RWDD2B, RWDD4, RXRA, RXRB, RYBP, RYR1,
S100B, S100PBP, S1PR1, S1PR3, SAA2-SAA4, SAA4, SAAL1, SACK1B, SACS, SAE1, SAFB2, SALL3, SAMD1, SAMD10, SAMD11, SAMD12, SAMD4A, SAMD5, SAMD7, SAMM50, SAMSN1-AS1, SAMTOR, SAP30BP, SAP30L, SARM1,
SART3, SASH1, SASH3, SBF1P1, SCAF11, SCAF4, SCAPER, SCARA5, SCARF1, SCARNA15, SCARNA17, SCARNA21, SCARNA27, SCD, SCG2, SCGB1D1, SCGB2A2, SCGB3A2, SCIN, SCML1, SCML2, SCML4, SCN11A, SCN2A, SCN5A,
SCN8A, SCOC, SCP2, SCRG1, SDCBP, SDCBP2-AS1, SDF2, SDK1, SEC11A, SEC22B, SEC23A, SEC24D, SEC31A, SEC61A1, SEC63, SECISBP2L, SEL1L3, SELENOF, SELENOH, SELENOI, SELENOS, SELL, SEM1, SEMA5A, SENP6,
SENP8, SEPTIN9, SERF1A, SERINC3, SERP2, SERPINA10, SERPINB11, SERPINB13, SERPINB2, SERPINB3, SERPINC1, SERPINF1, SERPINH1, SERTAD3, SERTM2, SESN3, SETD3, SETD4, SETD5, SETDB1, SETDB2, SFI1, SFMBT2, SFT2D2, SFTPD,
SGCD, SGIP1, SGK1, SGK2, SGMS1, SGO1-AS1, SGPL1, SGPP2, SH2B3, SH2D2A, SH2D4A, SH2D4B, SH3BGRL2, SH3BP1, SH3GL2, SH3GL3, SH3RF2, SH3RF3-AS1, SH3TC2, SHANK1, SHANK2, SHANK2-AS3, SHBG, SHF, SHISA7,
SHISA8, SHISA9, SHISAL2A, SHLD1, SHOC1, SHROOM2, SHTN1, SIAE, SIAH2, SIM1, SIMC1, SIRAL1, SIRPB1, SIRPG, SIRT3, SIX1, SKIC3, SKIL, SLA, SLAMF6, SLAMF8, SLAMF9, SLC10A5, SLC10A7, SLC12A1,
SLC12A2, SLC12A8, SLC13A4, SLC13A5, SLC14A2, SLC15A1, SLC16A10, SLC16A12, SLC16A13, SLC16A7, SLC17A1, SLC18A1, SLC18A2, SLC1A1, SLC1A2, SLC1A3, SLC1A4, SLC1A7, SLC22A10, SLC22A11, SLC22A2, SLC22A20P, SLC22A23, SLC22A24, SLC22A25,
SLC22A5, SLC23A2, SLC24A1, SLC24A4, SLC24A5, SLC25A14, SLC25A20, SLC25A26, SLC25A37, SLC25A4, SLC25A41, SLC25A43, SLC25A51P1, SLC26A10P, SLC27A5, SLC28A3, SLC29A2, SLC2A1-DT, SLC2A11, SLC2A13, SLC2A4, SLC2A9, SLC30A7, SLC30A9, SLC35A1,
SLC35B1, SLC35D4, SLC35E3, SLC35F3, SLC35F4, SLC36A2, SLC37A1, SLC37A3, SLC37A4, SLC38A2, SLC38A6, SLC38A9, SLC39A13, SLC39A8, SLC3A2, SLC40A1, SLC41A2, SLC43A2, SLC44A1, SLC44A3, SLC44A4, SLC45A2, SLC45A4, SLC46A1, SLC4A4,
SLC4A5, SLC52A1, SLC5A1, SLC5A12, SLC5A2, SLC5A9, SLC6A13, SLC6A15, SLC7A2, SLC9A2, SLC9A8, SLC9A9-AS1, SLC9B2, SLC9C2, SLCO1A2, SLCO2B1, SLCO5A1, SLED1, SLFN12, SLFN14, SLMAP, SLMO2-ATP5E, SLN, SLPI, SMAP2,
SMARCA2, SMARCA4, SMARCAD1, SMARCB1, SMARCE1, SMC6, SMCHD1, SMCO3, SMCP, SMG9, SMIM10, SMIM15, SMIM2-IT1, SMIM20, SMIM26, SMO, SMPDL3A, SMTN, SMTNL1, SMURF2, SMYD1, SMYD4, SMYD5, SNAP25, SNAP25-AS1,
SNAPIN, SNCAIP, SNCAIP-AS3, SND1, SNF8, SNHG14, SNIP1, SNORA19, SNORA25, SNORA30, SNORA37, SNORA38, SNORA41, SNORA46, SNORA51, SNORA53, SNORA54, SNORA56, SNORA58, SNORA62, SNORA63, SNORA70, SNORA72, SNORA74B, SNORA79,
SNORA9, SNORD112, SNORD114-2, SNORD116-3, SNORD123, SNORD124, SNORD20, SNORD31, SNORD37, SNORD41, SNORD46, SNORD53, SNORD54, SNORD65, SNORD67, SNORD75, SNRK, SNRNP35, SNRNP40, SNRPB2, SNRPN, SNTB1, SNTG1, SNX1, SNX10,
SNX11, SNX12, SNX13, SNX17, SNX19, SNX24, SNX31, SNX7, SOAT1, SOCS3, SOD2, SOD3, SOHLH2, SON, SORBS3, SORCS2, SORD, SORL1, SORT1, SOS1, SOX2, SOX2-OT, SOX21, SOX3, SOX30,
SOX4, SOX5, SP100, SP140L, SPACA1, SPACA5, SPAG5-AS1, SPAG9, SPART, SPATA13, SPATA31A3, SPATA31F2P, SPATA6L, SPATA8-AS1, SPATS2, SPC25, SPECC1, SPEF2, SPEG, SPEN, SPG11, SPIN2B, SPIN3, SPINDOC, SPINK1,
SPINK5, SPINT1, SPMAP2L, SPNS2, SPOCD1, SPOCK2, SPOCK3, SPOPL, SPP2, SPPL3, SPRR1B, SPRR2A, SPRR3, SPRR4, SPRY1, SPRY3, SPSB1, SPSB2, SPTA1, SPTBN1, SPTBN4, SPTBN5, SPTLC1, SPTY2D1, SRD5A3-AS1,
SREBF1, SREBF2, SRGAP2, SRGAP2C, SRGAP3, SRI, SRP19, SRP68, SRP9, SRPK2, SRPRA, SRPX, SRRM3, SRSF11, SRSF4, SRSF5, SS18, SSBP1, SSBP3, SSH2, SSR3, SSR4P1, SSTR2, SSX2IP, ST18,
ST3GAL3, ST3GAL5, ST3GAL6, ST6GAL2, ST6GALNAC5, ST6GALNAC6, ST7, ST7-AS2, ST7L, ST8SIA1, ST8SIA2, ST8SIA4, STAB1, STAC, STAMBPL1, STARD10, STARD13, STARD4, STARD4-AS1, STAT1, STAT2, STAT4, STEAP2, STIL, STIM2,
STK31, STK38L, STMN2, STON1-GTF2A1L, STON2, STOX2, STPG2, STPG3, STPG4, STRC, STRIP2, STRN4, STT3A, STX17, STX3, STX5, STX7, STX8, STXBP1, STXBP4, STXBP5, STXBP5-AS1, STXBP6, STYXL1, SUCLG1,
SUCNR1, SUGP2, SULF1, SULT1B1, SULT1C4, SULT1E1, SULT4A1, SULT6B1, SUMO2, SUN1, SUPT20HL2, SUPT3H, SUPT6H, SUSD6, SUZ12P1, SVEP1, SVIL, SWSAP1, SYBU, SYCP2L, SYN2, SYNE1, SYNE2, SYNE3, SYNJ2,
SYNPO, SYNPO2, SYNPO2L, SYPL2, SYT1, SYT16, SYT2, SYT7, SYT9, SYTL4, SYTL5, TAAR6, TAB2, TAC1, TAC3, TACC1, TACC2, TACR3, TAF1, TAF1C, TAF1D, TAF4B, TAGLN2, TAGLN3, TAMM41,
TANC1, TANC2, TANGO2, TAOK1, TAOK2, TAP2, TAPBPL, TAPT1, TARDBP, TAS2R3, TAS2R39, TAS2R4, TAS2R41, TAS2R5, TAS2R8, TASL, TASP1, TATDN1, TBATA, TBC1D1, TBC1D13, TBC1D14, TBC1D17, TBC1D22B, TBC1D23,
TBC1D5, TBC1D9B, TBCD, TBKBP1, TBL1X, TBR1, TBX19, TBX3, TBX5, TCAF1, TCAM1P, TCEA1, TCEA3, TCEAL2, TCEAL7, TCEAL8, TCF23, TCF25, TCF4, TCF7L1, TCOF1, TCP10L3, TCP11, TCP11X2, TDG,
TDP1, TDP2, TDRD12, TDRD6, TDRP, TEAD1, TECTA, TEFM, TEK, TENM2, TENM4, TENT5A, TENT5C, TERB2, TERC, TERF1, TES, TESK1, TEX10, TEX14, TEX26-AS1, TEX261, TEX264, TEX38, TFB1M,
TFDP1, TFPI, TG, TGFA, TGFB3, TGFBI, TGFBR2, TGFBR3L, TGIF2, TGM2, THADA, THAP1, THAP7, THAP8, THAP9, THBS1, THBS3, THEM5, THNSL1, THNSL2, THOC2, THOC5, THRB-AS1, THSD4, THYN1,
TIAM2, TIGD2, TIGD3, TIGD4, TIGD6, TIMM10, TIMM21, TINAG, TIPE2, TIPRL, TIRAP, TJAP1, TJP2, TLCD4-RWDD3, TLCD5, TLE1, TLE3, TLK1, TLL1, TLN2, TLR3, TLR7, TLR8-AS1, TLX3, TM2D2,
TM6SF1, TM9SF2, TM9SF4, TMA16, TMC1, TMCC1, TMCC2, TMCO6, TMEM106A, TMEM108, TMEM126B, TMEM131, TMEM131L, TMEM132B, TMEM140, TMEM147, TMEM14B, TMEM150B, TMEM167A, TMEM167B, TMEM174, TMEM181, TMEM184B, TMEM196, TMEM200A,
TMEM200B, TMEM207, TMEM216, TMEM232, TMEM236, TMEM237, TMEM238, TMEM238L, TMEM252, TMEM258, TMEM26, TMEM266, TMEM268, TMEM273, TMEM31, TMEM44-AS1, TMEM45B, TMEM52B, TMEM62, TMEM63A, TMEM63B, TMEM68, TMEM79, TMEM81, TMEM87A,
TMEM87B, TMEM9, TMEM91, TMEM92, TMEM97, TMOD3, TMPRSS6, TMPRSS7, TMTC1, TMTC2, TMTC4, TNFAIP1, TNFAIP3, TNFAIP8L2-SCNM1, TNFRSF19, TNFRSF9, TNK2, TNKS, TNKS2, TNNC1, TNNI1, TNNT2, TNP2, TNR, TNRC6B,
TNRC6C, TNS1, TOB2, TOM1, TOM1L1, TOM1L2, TOMM5, TOMM7, TOP1, TOP2B, TOPAZ1, TOX, TP53, TP53BP1, TP53BP2, TP53I13, TP53INP2, TP73, TPCN1, TPH1, TPH2, TPM3, TPRG1, TPRG1-AS2, TPSAB1,
TPSB2, TPST1, TPTE2P5, TRA, TRA2B, TRABD2A, TRAC, TRAF3, TRAF3IP2, TRAIP, TRAM2, TRANK1, TRAPPC12, TRAPPC14, TRAPPC2, TRB, TRD, TRDC, TRDN, TREH, TREM1, TREML3P, TRHR, TRIB2, TRIM15,
TRIM2, TRIM27, TRIM3, TRIM32, TRIM38, TRIM39-RPP21, TRIM42, TRIM44, TRIM52, TRIM6, TRIM67, TRIM68, TRIM7, TRIO, TRIP12, TRIT1, TRMO, TRMT1, TRMT61B, TROAP, TRPC5, TRPC6, TRPM1, TRPM2, TRPM3,
TRPM7, TRPV3, TRPV5, TRRAP, TSC1, TSC22D1, TSC22D2, TSC22D4, TSFM, TSG1, TSG101, TSGA13, TSHZ2, TSHZ3, TSKU, TSLIG3A, TSN, TSPAN1, TSPAN12, TSPAN14, TSPAN5, TSPAN6, TSSK6, TSTD2, TTC17,
TTC21B, TTC23L, TTC29, TTC3, TTC32, TTC39A, TTC39B, TTC39C, TTC6, TTC7A, TTF2, TTK, TTLL11, TTLL4, TTLL5, TTLL6, TTLL7, TTLL9, TTN, TTR, TTYH1, TTYH2, TTYH3, TUB, TUBA1C,
TUBA3E, TUBB2B, TUBB3, TUBE1, TUBGCP2, TUBGCP4, TUT4, TVP23C, TWIST1, TXLNA, TXLNG, TXNDC17, TXNIP, TXNL1, TYRP1, TYW1, U2AF1, UBA3, UBAC2, UBALD2, UBAP2, UBAP2L, UBC, UBE2A, UBE2D1,
UBE2D3, UBE2E1, UBE2G1, UBE2N, UBE2T, UBE2U, UBE4A, UBE4B, UBL7, UBR2, UBR3, UBR4, UBTD1, UBXN4, UCMA, UEVLD, UFSP2, UGCG, UGT1A10, UGT1A6, UGT2B7, UGT8, ULBP3, ULK4, UMODL1,
UNC13B, UNC13C, UNC45B, UNC50, UNC5B, UNC5B-AS1, UNC5C, UNC5CL, UNC5D, UNC79, UNC80, UNCX, UNQ6494, UPB1, UPF2, UPF3A, UPK1B, UPP2, UROD, UROS, USP13, USP19, USP2, USP20, USP21,
USP3, USP37, USP42, USP43, USP47, USP7, USP9X, UTP11, UTP15, UTP25, UXS1, UXT, VAMP3, VANGL1, VARS2, VAV1, VAX2, VCAN, VCL, VCP, VDAC1, VEGFC, VEZF1, VEZT, VILL,
VIP, VIPR2, VIS1, VMA12, VN1R10P, VPREB3, VPS11, VPS13D, VPS36, VPS37A, VPS52, VPS53, VPS72, VPS8, VRK2, VRK3, VRTN, VSIG1, VSIG2, VSIG4, VSNL1, VSTM2A, VSTM5, VTI1A, VTI1B,
VWA3A, VWA3B, VWA5A, VWA5B1, VWC2L, VWF, WASF3, WASHC2C, WASHC4, WBP1L, WDFY3, WDFY3-AS2, WDFY4, WDPCP, WDR12, WDR17, WDR25, WDR27, WDR33, WDR41, WDR44, WDR45, WDR45B, WDR5, WDR6,
WDR72, WDR75, WDR86-AS1, WDR93, WDSUB1, WFDC13, WFS1, WHAMM, WIPF1, WIPI1, WIPI2, WNK1, WNK3, WNT16, WNT2, WNT8A, WRAP53, WSCD1, WTAP, WWC1, WWC2, WWOX, WWP2, XAF1, XBP1,
XCL1, XIAP, XIRP2, XK, XKR9, XPC, XPR1, XRCC4, XRCC5, XRCC6P5, XRN1, XXYLT1, YAE1, YAP1, YIF1A, YIPF3, YIPF4, YIPF7, YKT6, YLPM1, YTHDF2, YWHAH, YY1, ZBBX, ZBED11,
ZBED5, ZBED6, ZBTB17, ZBTB18, ZBTB20, ZBTB32, ZBTB33, ZBTB35, ZBTB37, ZBTB38, ZBTB49, ZBTB7C, ZBTB8A, ZC2HC1B, ZC3H10, ZC3H11D, ZC3H12A, ZC3H12C, ZC3H14, ZC3H18, ZCCHC14, ZCCHC24, ZCCHC9, ZCWPW1, ZCWPW2,
ZDHHC14, ZDHHC15, ZDHHC21, ZDHHC23, ZDHHC5, ZDHHC8, ZEB2, ZEB2-AS1, ZFAND2A, ZFAND4, ZFAND5, ZFHX4-AS1, ZFP2, ZFP36L1, ZFP42, ZFP57, ZFPM1, ZFX, ZFYVE26, ZIC4, ZIC5, ZKSCAN8P1, ZMAT3, ZMIZ1-AS1, ZMYM2,
ZMYM5, ZMYM6, ZMYND11, ZMYND19, ZNF106, ZNF146, ZNF157, ZNF180, ZNF189, ZNF205-AS1, ZNF22, ZNF227, ZNF24, ZNF250, ZNF275, ZNF280D, ZNF281, ZNF286A, ZNF287, ZNF292, ZNF300, ZNF304, ZNF317, ZNF334, ZNF341,
ZNF346, ZNF354A, ZNF358, ZNF362, ZNF365, ZNF367, ZNF382, ZNF384, ZNF385D, ZNF474, ZNF501, ZNF503-AS1, ZNF516, ZNF518A, ZNF521, ZNF530, ZNF532, ZNF546, ZNF570, ZNF572, ZNF574, ZNF575, ZNF576, ZNF582-DT, ZNF618,
ZNF620, ZNF621, ZNF629, ZNF652, ZNF655, ZNF660, ZNF664, ZNF689, ZNF697, ZNF699, ZNF70, ZNF711, ZNF774, ZNF777, ZNF79, ZNF804B, ZNF839, ZNF862, ZNG1A, ZNG1B, ZNG1C, ZNRF3, ZPBP2, ZSCAN20, ZSCAN30,
ZSWIM1, ZSWIM2, ZSWIM9, ZUP1, ZYG11B, ZZZ3
